# Patent ductus arteriosus

Organism: Homo sapiens
Source: Enrichr library Rare Diseases GeneRIF Gene Lists
Set type: genes associated with a disease
Resource: https://www.ncbi.nlm.nih.gov/gene/about-generif

Genes (190):
SHMT1, APOC2, SPP1, KMT2A, MYH11, VDR, APOA4, TNFRSF1A, IL6, MTRR, F2, PTGS1, NAT2, CYP1A2, UBR1, NKX2-5, COL1A1, IL10, GATA6, APOA1, PTEN, KCNB1, MMP9, RAF1, IGF2,
TNNT2, CXCL8, RMND5A, PTGER1, IL1B, ZEB2, DHFR, MMP1, GSTT1, LCAT, ACTA2, PTGES, GATA4, CNN1, IL10RA, ITGA2, ATXN7, FMO1, CHD7, RAB23, MEF2C, TBX5, TAB3, MTR, CYP2D6,
MTHFR, CDK10, IL1R2, MIR499A, APOE, MIR196A2, NPPA, PTGER2, SLC35A3, ELN, HPGD, OXTR, LMNA, AGT, APOB, CRHR1, TRAF2, CITED2, NR3C1, HSD11B1, BIRC3, TGFBR2, DDC, LDLR, TLR4,
SLC19A1, PTGES2, GART, SLC8A1, CFH, G6PC3, CYP2C8, IL5, HLA-G, MATR3, ACKR1, GP6, CHRNA4, RPAIN, KRAS, EDN2, NQO1, APOC3, GABBR2, LCN2, TGFB1, NPPB, TLL1, IGF1, ILK,
IFNG, TBX1, SFTPD, TGFB2, PRDM6, CETP, TNF, DEFB1, AKR1C3, TRADD, EPHX1, ESR1, CYBA, NFATC1, RBP4, NOS3, SLCO2A1, KCNA5, TFAP2B, NNMT, CYP11B1, EDN1, CYP2C19, TRAF1, BIRC2,
SOS1, ACAD9, VEGFA, TNFRSF1B, PLA2G4A, HMGCR, SLC25A24, ALDH2, F5, TNFAIP3, BMPR2, OPRM1, F13A1, BPIFA1, PTGFR, FLNA, CYP1A1, TAB2, TGFBR1, PTGER4, PTPN11, LPL, FABP3, ACVR1, ITGB3,
FMO3, MBL2, FAS, DHCR7, PTGIS, HLA-B, PGR, IL1RN, HSD3B1, CYP17A1, DHCR24, HSD11B2, PTGS2, ABCA1, SFTPB, NOS2, TGFB3, IL4, ADRB2, MYBPC3, ABCC11, EP300, SLC24A5, CYP2C9, LIPC,
IL12A, MTHFD1, AGTR1, CYP2E1, GP1BA, KCNN3, SLC24A4, APOA5, MIR27A, OXT, SERPINA6, IL1A, TNNI3, CYP11A1, FOLR1
